Organism: Mus musculus
Source: CellMarker 2.0
Tissue: Adrenal gland
Condition: normal

Marker genes (3):
- Cd19 (CD19 antigen): experiment (PMID 34493726)
- Ms4a1 (membrane-spanning 4-domains, subfamily A, member 1): experiment (PMID 34493726)
- Ighm (immunoglobulin heavy constant mu): experiment (PMID 34493726)

Cell type: B cell, Adrenal gland
Cell Ontology: CL:0000236
Papers: Single-nuclei transcriptomes from human adrenal gland reveal distinct cellular identities of low and high-risk neuroblastoma tumors. Nature communications 2021 (PMID 34493726)
